microRNA set: RP11-527N22.2
Species: Homo sapiens
Database: miEAA, NPInter precursor

microRNAs (2):
- hsa-mir-150
- hsa-mir-411
